# BNC2 (basonuclin zinc finger protein 2)

Organism: Homo sapiens
Source: ChEA3 tissue library, prostate
Content: genes co-expressed with the factor in samples of this tissue

Co-expressed genes (300):
NHSL2, DMD, RBMS3, RUNX1T1, SYNPO2, SYNE1, SLC8A1, MEIS1, STARD9, PREX2, EYA4, PDE5A, ITGA1, REV3L, TCF4, PBX1, ABCA8, CFLAR, ZNF483, LAMA4, WTIP, PCSK7, CARINH, ZEB2, PIEZO2,
MAGI2, ZEB1, RORA, PPP1R12B, FAT4, RP11-9J18.1, AC073333.1, SYTL4, SLIT2, TACC1, GPRASP1, ARID1B, AOPEP, ACOT11, ABCA9, ATXN3, ZNF445, LPP, COL4A3, ZBTB20, SORBS1, SCN7A, PLA2R1, ABCA6, COL4A4,
SHROOM4, ZNF333, AC009060.1, LRCH3, ABI2, CCDC80, ANKRD44, PLEKHH2, ERVW-1, PEAK1, ARMCX4, MBD5, DLC1, SETBP1, KLRD1, GTF2IRD2, TNS1, COL14A1, ALPK1, HLA-DQA1, CSPG4P12, KLF8, AKR1B15, APOL4, ATXN1,
FAM241A, SLC2A3, EFHC1, GOLGA8N, PGR, FGF13, CCDC125, REL, ARL10, B4GALNT2, TRIM38, SMAD2, POLR2J3, LINC02898, CHST12, PLEKHA5, AL136097.1, NOPCHAP1, BCAS3, TSHZ2, CARD8, BAZ2B, MAML2, MPDZ, SLMAP,
ADCY2, RP11-308D16.2, TMEM212, CPED1, CCDC122, ZNF562, TPCN2, TTC7B, FBN1, HELB, KYNU, RP11-10O17.1, TRIM56, CDKL5, DPY19L2P2, CEP112, SHPRH, PALLD, LRRK1, ATP9B, MYORG, NPIPB4, AL023806.1, ESR1, TCAF2,
ITK, HOOK3, GADL1, MYOCD, PRDM5, ANKRD36, MYLK, FSIP2, CYB5R4, ACACB, POU5F2, SHC4, NTRK3, DDHD1, HLA-L, PPIP5K2, IGF1, SYNE3, PPP2R2B, OLA1P3, TSSC2, ZNF670-ZNF695, KALRN, TIAM2, ANK2,
SORBS2, CC2D2A, ZNF224, TPM1, PTCHD1, RPAP2, N4BP2L2, RYR3, C2CD3, RP11-124L9.2, XAF1, SCUBE3, RASGEF1B, GALR1, RASSF2, RP11-33B1.1, ANKLE1, AGO3, ZNF814, ALG11, C3orf70, INTU, SMG1P7, DENND2A, FBXL2,
ZNF37BP, TPH2, PARD3B, C4BPB, NEDD4, WDPCP, TRANK1, MACROD2, BOC, CLN5, SPATA31G1, PAPPA, RBPMS, SPTBN1, CACNA1C, SMG6, TEX9, PLCL1, VSTM4, ADRA1A, CAPS2, STK33, HIC1, KIR3DX1, MLYCD,
SLFN12L, ELMO1, AKNA, ODF2L, FRK, C12orf76, SCART1, OPHN1, RUFY3, ZNF519, CA5B, PHC3, MACF1, AHI1, COL6A3, CCN2, PHLDB1, CACNB4, ZSCAN30, KCNMB1, ZFP14, FILIP1L, KIAA1755, GSG1, KCNE4,
ZNF493, UNC80, LRRC37A3, L3MBTL1, DIP2C-AS1, GTF2IRD2B, GPM6B, ZNF277, ZNF26, SLC35E3, CFAP44, CRISPLD2, THADA, STAG3, FER, CEP68, TNRC6B, TMEM45A, SFT2D2, HHLA1, MCFD2, RP11-188C12.2, ASPA, SCHIP1, CLEC2D,
SPDYE16, PDE6A, ITIH5, INO80D, TTLL3, SVIL, ZNF331, ENOSF1, GYG2P1, MTRFR, NFASC, PCDHA4, NIBAN3, AP000347.2, SPEF2, ZNF280D, WHAMMP3, ACSF3, CHD9, ABCA5, LDLRAD4, ARL17B, GOLGA2P5, ZNF532, RP11-174O3.3,
DAB2, NKD1, ICA1L, SMARCA2, MIPOL1, MECP2, SLC27A5, ZC3H11D, KLF12, PLAGL1, AC008072.1, FRMD4A, RILPL2, TVP23C, CD93, ADGRE2, DAAM2, GSTM2, LARGE1, ZNF160, SSBP2, SPDYE15, ASB3, NXNL2, GPRIN3
